# Plagiocephaly

Organism: Homo sapiens
Source: Rat Genome Database disease ontology annotations
Evidence codes: IAGP association of genotype and phenotype

The condition characterized by uneven or irregular shape of the head often in parallelogram shape with a flat spot on the back or one side of the head. It can either result from the premature CRANIAL SUTURE closure (CRANIOSYNOSTOSIS) or from external forces (NONSYNOSTOTIC PLAGIOCEPHALY).

Genes annotated directly (71):
- CUL4B (cullin 4B): IAGP from ClinVar PMID:10978355
- DYRK1A (dual specificity tyrosine phosphorylation regulated kinase 1A): IAGP from ClinVar PMID:25741868
- KCNA1 (potassium voltage-gated channel subfamily A member 1): IAGP from ClinVar PMID:23349320
- PAX3 (paired box 3): IAGP from ClinVar PMID:25741868
- ARV1 (ARV1 fatty acid homeostasis modulator): IAGP from ClinVar PMID:25741868
- CACNA1A (calcium voltage-gated channel subunit alpha1 A): IAGP from ClinVar PMID:10987655; IAGP from ClinVar PMID:25741868
- OSGEP (O-sialoglycoprotein endopeptidase): IAGP from ClinVar PMID:25741868
- ITPR1 (inositol 1,4,5-trisphosphate receptor type 1): IAGP from ClinVar PMID:10664581
- SKI (SKI proto-oncogene): IAGP from ClinVar PMID:23023332
- DDX3X (DEAD-box helicase 3 X-linked): IAGP from ClinVar PMID:12535527
- MED13L (mediator complex subunit 13L): IAGP from ClinVar PMID:25741868
- SHANK2 (SH3 and multiple ankyrin repeat domains 2): IAGP from ClinVar PMID:25741868
- FGFR2 (fibroblast growth factor receptor 2): IAGP from ClinVar; IAGP from ClinVar PMID:10067911
- TBCK (TBC1 domain containing kinase): IAGP from ClinVar PMID:16199547; IAGP from ClinVar PMID:25741868
- TCF20 (transcription factor 20): IAGP from ClinVar PMID:25741868
- EHMT1 (euchromatic histone lysine methyltransferase 1): IAGP from ClinVar PMID:25741868
- PMP22 (peripheral myelin protein 22): IAGP from ClinVar PMID:10399754
- SLC25A4 (solute carrier family 25 member 4): IAGP from ClinVar PMID:25741868
- RNASEH2B (ribonuclease H2 subunit B): IAGP from ClinVar PMID:16845400
- CHD7 (chromodomain helicase DNA binding protein 7): IAGP from ClinVar PMID:17684005; IAGP from ClinVar PMID:18505430; IAGP from ClinVar PMID:25741868
- WBP11 (WW domain binding protein 11): IAGP from ClinVar PMID:25741868
- RYR1 (ryanodine receptor 1): IAGP from ClinVar PMID:16199547; IAGP from ClinVar PMID:25741868
- POLR3B (RNA polymerase III subunit B): IAGP from ClinVar PMID:25741868
- KAT6A (lysine acetyltransferase 6A): IAGP from ClinVar PMID:25741868
- SMARCA5 (SNF2 related chromatin remodeling ATPase 5): IAGP from ClinVar PMID:25741868
- CRELD1 (CRELD disulfide isomerase 1): IAGP from ClinVar PMID:25741868
- SLITRK4 (SLIT and NTRK like family member 4): IAGP from ClinVar PMID:25741868
- STXBP1 (syntaxin binding protein 1): IAGP from ClinVar PMID:20887364
- ZBTB10 (zinc finger and BTB domain containing 10): IAGP from ClinVar PMID:25741868
- KMT2C (lysine methyltransferase 2C): IAGP from ClinVar PMID:25741868
- PYCR1 (pyrroline-5-carboxylate reductase 1): IAGP from ClinVar PMID:19648921
- KRIT1 (KRIT1 ankyrin repeat containing): IAGP from ClinVar PMID:25741868
- WAC (WW domain containing adaptor with coiled-coil): IAGP from ClinVar PMID:25741868
- SIM1 (SIM bHLH transcription factor 1): IAGP from ClinVar PMID:25741868
- CDH23 (cadherin related 23): IAGP from ClinVar PMID:18429043
- FAT4 (FAT atypical cadherin 4): IAGP from ClinVar PMID:25741868
- ATP1A3 (ATPase Na+/K+ transporting subunit alpha 3): IAGP from ClinVar PMID:15260953
- SCN2A (sodium voltage-gated channel alpha subunit 2): IAGP from ClinVar PMID:23934111
- KDM5B (lysine demethylase 5B): IAGP from ClinVar PMID:25741868
- DEPDC5 (DEP domain containing 5, GATOR1 subcomplex subunit): IAGP from ClinVar PMID:25741868
- HIVEP2 (HIVEP zinc finger 2): IAGP from ClinVar PMID:28492532
- SLC6A1 (solute carrier family 6 member 1): IAGP from ClinVar PMID:25741868
- POGZ (pogo transposable element derived with ZNF domain): IAGP from ClinVar PMID:25741868
- ATP8A2 (ATPase phospholipid transporting 8A2): IAGP from ClinVar PMID:25741868
- INPP5K (inositol polyphosphate-5-phosphatase K): IAGP from ClinVar PMID:25741868
- CLCN3 (Cl-/H+ antiporter 3): IAGP from ClinVar PMID:25741868
- PPP2R5D (protein phosphatase 2 regulatory subunit B'delta): IAGP from ClinVar; IAGP from ClinVar PMID:25741868
- SCN4A (sodium voltage-gated channel alpha subunit 4): IAGP from ClinVar PMID:28492532
- THOC6 (THO complex subunit 6): IAGP from ClinVar PMID:25741868
- CHD3 (chromodomain helicase DNA binding protein 3): IAGP from ClinVar PMID:25741868
- CREBBP (CREB binding lysine acetyltransferase): IAGP from ClinVar; IAGP from ClinVar PMID:25741868; IAGP from ClinVar PMID:28492532
- MAGEL2 (MAGE family member L2): IAGP from ClinVar PMID:27195816
- PAK3 (p21 (RAC1) activated kinase 3): IAGP from ClinVar PMID:25741868
- PIK3CA (phosphatidylinositol-4,5-bisphosphate 3-kinase catalytic subunit alpha): IAGP from ClinVar PMID:22729224
- PPM1D (protein phosphatase, Mg2+/Mn2+ dependent 1D): IAGP from ClinVar PMID:25741868
- HACE1 (HECT domain and ankyrin repeat containing E3 ubiquitin protein ligase 1): IAGP from ClinVar PMID:25741868
- ARID2 (AT-rich interaction domain 2): IAGP from ClinVar PMID:25741868
- PIGQ (phosphatidylinositol glycan anchor biosynthesis class Q): IAGP from ClinVar PMID:16199547
- PTPN11 (protein tyrosine phosphatase non-receptor type 11): IAGP from ClinVar PMID:11992261
- PDHA1 (pyruvate dehydrogenase E1 subunit alpha 1): IAGP from ClinVar PMID:10679936
- OPHN1 (oligophrenin 1): IAGP from ClinVar; IAGP from ClinVar PMID:25741868
- VPS13B (vacuolar protein sorting 13 homolog B): IAGP from ClinVar PMID:15141358; IAGP from ClinVar PMID:23352163; IAGP from ClinVar PMID:25741868
- BRSK2 (BR serine/threonine kinase 2): IAGP from ClinVar PMID:25741868
- USH2A (usherin): IAGP from ClinVar PMID:10729113; IAGP from ClinVar PMID:24944099
- FOXP1 (forkhead box P1): IAGP from ClinVar PMID:25741868
- COL12A1 (collagen type XII alpha 1 chain): IAGP from ClinVar PMID:16199547
- ZNF532 (zinc finger protein 532): IAGP from ClinVar PMID:25741868
- SETD5 (SET domain containing 5): IAGP from ClinVar; IAGP from ClinVar PMID:25741868
- NALCN (sodium leak channel, non-selective): IAGP from ClinVar PMID:30167850
- SLC2A1 (solute carrier family 2 member 1): IAGP from ClinVar PMID:25741868
- PIEZO2 (piezo type mechanosensitive ion channel component 2): IAGP from ClinVar PMID:24726473

Genes annotated directly: IAGP from ClinVar (34):
- ADNP (activity dependent neuroprotector homeobox)
- ANKRD11 (ankyrin repeat domain 11)
- ARID1B (AT-rich interaction domain 1B)
- ASH1L (ASH1 like histone lysine methyltransferase)
- CIC (capicua transcriptional repressor)
- CSNK2B (casein kinase 2 beta)
- DNMT3A (DNA methyltransferase 3 alpha)
- FBN2 (fibrillin 2)
- GDI1 (GDP dissociation inhibitor 1)
- INTS1 (integrator complex subunit 1)
- JARID2 (jumonji and AT-rich interaction domain containing 2)
- KARS1 (lysyl-tRNA synthetase 1)
- KCNK9 (potassium two pore domain channel subfamily K member 9)
- KDM5C (lysine demethylase 5C)
- KMT2A (lysine methyltransferase 2A)
- KMT2E (lysine methyltransferase 2E (inactive))
- LZTR1 (leucine zipper like post translational regulator 1)
- MBD5 (methyl-CpG binding domain protein 5)
- NAA15 (N-alpha-acetyltransferase 15, NatA auxiliary subunit)
- NSD1 (nuclear receptor binding SET domain protein 1)
- PAX5 (paired box 5)
- PIBF1 (progesterone immunomodulatory binding factor 1)
- PUF60 (poly(U) binding splicing factor 60)
- RAC1 (Rac family small GTPase 1)
- RPL10 (ribosomal protein L10)
- SMAD6 (SMAD family member 6)
- SMARCE1 (SWI/SNF related BAF chromatin remodeling complex subunit E1)
- SNRNP200 (small nuclear ribonucleoprotein U5 subunit 200)
- SON (SON DNA and RNA binding protein)
- SPRED1 (sprouty related EVH1 domain containing 1)
- TCF4 (transcription factor 4)
- TUBB (tubulin beta class I)
- ZBTB20 (zinc finger and BTB domain containing 20)
- ZEB2 (zinc finger E-box binding homeobox 2)

Identifier: DOID:9009021
Synonyms: Plagiocephalies
Parent terms: is a Craniofacial Abnormalities
Child terms with annotated genes: Plagiocephaly, Nonsynostotic (1)
